Organism: Mus musculus
Source: Enrichr library MGI Mammalian Phenotype 2017
Set type: genes associated with a phenotype

Genes (28):
Pds5a, Sp3, Hoxb, Foxc1, Fgfrl1, Mbtd1, Hoxd1, T, Tbx15, Wnt9a, Pax1, Kat6a, Hoxd4, Cbx2, Pkdcc, Npr2, Fstl1, Ccn2, Rpl38, Mllt3, Ski, Ring1, Cdx1, Nkx3-2, Kmt2a,
Psip1, Tbx6, Tbx1

Gene set: MP:0004607 abnormal cervical atlas morphology
